Organism: Homo sapiens
Source: MSigDB 2026.2.Hs, GO biological process

Members (53):
- ACVR1 (activin A receptor type 1)
- ADAMTS19 (ADAM metallopeptidase with thrombospondin type 1 motif 19)
- APLNR (apelin receptor)
- BMP4 (bone morphogenetic protein 4)
- BMP5 (bone morphogenetic protein 5)
- BMP7 (bone morphogenetic protein 7)
- BMPR1A (bone morphogenetic protein receptor type 1A)
- BMPR2 (bone morphogenetic protein receptor type 2)
- CITED2 (Cbp/p300 interacting transactivator with ED-rich tail 2)
- ENG (endoglin)
- FGF8 (fibroblast growth factor 8)
- FGFR2 (fibroblast growth factor receptor 2)
- GATA4 (GATA binding protein 4)
- GATA6 (GATA binding protein 6)
- HAND1 (heart and neural crest derivatives expressed 1)
- HES1 (hes family bHLH transcription factor 1)
- HEY1 (hes related family bHLH transcription factor with YRPW motif 1)
- HEY2 (hes related family bHLH transcription factor with YRPW motif 2)
- HEYL (hes related family bHLH transcription factor with YRPW motif like)
- ID2 (inhibitor of DNA binding 2)
- ISL1 (ISL LIM homeobox 1)
- JAG1 (jagged canonical Notch ligand 1)
- LRP2 (LDL receptor related protein 2)
- MIR1-1 (microRNA 1-1)
- NKX2-5 (NK2 homeobox 5)
- NOG (noggin)
- NOS3 (nitric oxide synthase 3)
- NOTCH1 (notch receptor 1)
- NOTCH2 (notch receptor 2)
- NRP1 (neuropilin 1)
- NRP2 (neuropilin 2)
- PARVA (parvin alpha)
- PROX1 (prospero homeobox 1)
- RBPJ (recombination signal binding protein for immunoglobulin kappa J region)
- ROBO1 (roundabout guidance receptor 1)
- ROBO2 (roundabout guidance receptor 2)
- SEMA3C (semaphorin 3C)
- SLIT2 (slit guidance ligand 2)
- SLIT3 (slit guidance ligand 3)
- SMAD4 (SMAD family member 4)
- SMAD6 (SMAD family member 6)
- SMAD7 (SMAD family member 7)
- SOX11 (SRY-box transcription factor 11)
- SOX4 (SRY-box transcription factor 4)
- TBX1 (T-box transcription factor 1)
- TBX2 (T-box transcription factor 2)
- TBX20 (T-box transcription factor 20)
- TGFB2 (transforming growth factor beta 2)
- TGFBR1 (transforming growth factor beta receptor 1)
- TGFBR2 (transforming growth factor beta receptor 2)
- TGFBR3 (transforming growth factor beta receptor 3)
- ZFPM1 (zinc finger protein, FOG family member 1)
- ZFPM2 (zinc finger protein, FOG family member 2)

Gene set: GOBP_CARDIAC_SEPTUM_MORPHOGENESIS
cardiac septum morphogenesis
Exact source: GO:0060411
